# NAD+-protein-aspartate ADP-ribosyltransferase activity

Organism: Danio rerio
Source: Gene Ontology annotations
Aspect: molecular function
Evidence codes: IBA biological aspect of ancestor; IEA electronic annotation; ISS sequence or structural similarity

Catalysis of the reaction: L-aspartyl-[protein] + NAD+ = 4-O-(ADP-D-ribosyl)-L-aspartyl-[protein] + nicotinamide.

Genes annotated directly (2):
- parp1 (poly (ADP-ribose) polymerase 1): enables, ISS; IBA; IEA
- parp2 (poly (ADP-ribose) polymerase 2): enables, IBA

Identifier: GO:0140806
Parent terms: is a NAD+-protein mono-ADP-ribosyltransferase activity
